Gene list: MP:0002861 abnormal tail bud morphology
Species: Mus musculus
Database: Enrichr library MGI Mammalian Phenotype 2017
Set type: genes associated with a phenotype

Genes (12):
- Coq6 (coenzyme Q6 monooxygenase)
- Dact1 (dishevelled-binding antagonist of beta-catenin 1)
- Krit1 (KRIT1, ankyrin repeat containing)
- Med11 (mediator complex subunit 11)
- Mthfd1 (methylenetetrahydrofolate dehydrogenase (NADP+ dependent), methenyltetrahydrofolate cyclohydrolase, formyltetrahydrofolate synthase)
- Nr6a1 (nuclear receptor subfamily 6, group A, member 1)
- Palb2 (partner and localizer of BRCA2)
- Slc25a3 (solute carrier family 25 (mitochondrial carrier, phosphate carrier), member 3)
- Srd5a3 (steroid 5 alpha-reductase 3)
- T (brachyury, T-box transcription factor T)
- Tmed2 (transmembrane p24 trafficking protein 2)
- Wnt3a (WNT family member 3A)
